Relations of Homo sapiens TYR in curated interaction databases, through Pathway Commons

TYR interacts with BECN1 (IntAct) [PMID 32814053]; DCT (HPRD) [PMID 8040609]; EEF1G (IntAct) [PMID 32814053]; GPR143 (IntAct) [PMID 27720922]; PRKD2 (BioGRID) [PMID 30652415]; SYVN1 (BioGRID) [PMID 21199683]; THAP3 (IntAct) [PMID 32814053]; TYRP1 (HPRD) [PMID 8040609, 14623273]; WDR88 (IntAct) [PMID 32814053].